Organism: Danio rerio
Source: FishEnrichr library GO Molecular Function 2018
Set type: genes annotated to a Gene Ontology molecular function

Genes (14):
- slc13a5a (solute carrier family 13 member 5a)
- slc23a1 (solute carrier family 23 member 1)
- slc13a3 (solute carrier family 13 member 3)
- slc23a2 (solute carrier family 23 member 2)
- slc13a5b (solute carrier family 13 member 5b)
- slc10a4 (solute carrier family 10 member 4)
- slc13a1 (solute carrier family 13 member 1)
- slc6a6a (solute carrier family 6 member 6a)
- slc6a8 (solute carrier family 6 member 8)
- slc6a6b (solute carrier family 6 member 6b)
- si:ch211-117c9
- slc10a2 (solute carrier family 10 member 2)
- slc13a4 (solute carrier family 13 member 4)
- slc10a1 (solute carrier family 10 member 1)

Set: organic acid:sodium symporter activity (GO:0005343)
